nucleolar chromatin
Candida dubliniensis CD36, Gene Ontology annotations

The portion of nuclear chromatin associated with the nucleolus; includes the DNA encoding the ribosomal RNA.

Identifier: GO:0030874
Parent terms: is a chromatin; part of nuclear chromosome; part of nucleolus
Child terms with annotated genes: rDNA protrusion (1)
Aspect: cellular component
Evidence codes: IEA electronic annotation

Genes annotated directly (1):
- SEN1 (putative DNA/RNA helicase): located in, IEA

Further genes annotated to more specific terms (1):
CDC54
